# ZNF124 (zinc finger protein 124)

Organism: Homo sapiens
Source: ChEA3 tissue library, brain
Content: genes co-expressed with the factor in samples of this tissue

Co-expressed genes (300):
ETNK1, ZNF644, ZNF286A, LCOR, TOR1AIP2, LDHAL6CP, TECRL, ARHGAP15, ZNF451, TMEM33, SRSF6, PPIP5K2, ZNF518B, DPYSL2, HTN1, AP002962.1, STMN1, CSNK1A1, RP11-749H20.3, RP11-526A4.1, RDH16, LINC02898, HTRA4, SPATA6L, THUMPD1,
MRPL42, H2BC8, RP11-153M7.3, PHIP, TIGD1, ZNF292, CFAP69, TSC22D2, PAFAH1B2, H2BC5, NUP155, SLC30A7, PARP15, PTEN, RO60, UBA6, MIB1, PDE6A, GADL1, TRAPPC3L, EFCAB3, HTN3, TGFBR1, POTEC, ALPK1,
EYS, WTAP, RP1-76C18.1, RP11-16E23.4, EIF4E, GNAI3, H3-3B, FOXN2, ANKRD10, CYSLTR1, TOB1, CASP2, ZC3H11D, MTPAP, MAPK1IP1L, AEBP2, AKR1B15, FGD4, SLFN12L, ACVR2A, ACSM2A, DYNAP, SET, TMEM182, TEX35,
H2BC12, DELEC1, ORC4, TP53BP1, PTBP2, SRSF3, NFIA, ADH4, ZNF562, NXNL2, MAP1B, CHD9, XRCC5, ACSM2B, KLHL28, SLC5A1, RP11-460G11.2, HSD17B2, ZNF286B, CNOT9, PCDHA4, LCLAT1, LECT2, CCNT1, RP4-635E18.9,
SKIL, H3C8, N4BP2, H2BC11, FCRL5, REXO1L1P, RPS4XP5, ASB4, STON2, H4C14, LHFPL5, PATE4, MCOLN3, ASTN2, WNK3, ARID2, LCORL, GALR1, OLA1P3, MTF2, CTCFL, BAZ2B, RP11-453N18.1, H4C11, GSG1,
RANBP17, FAM76A, EPPIN, RBBP4, TPH2, SLC22A25, HELB, ALG10B, SRSF10, CTD-2554C21.2, CPN2, GCSAML, PRDM14, TCAF2, MORC4, RP11-307A17.2, NREP, ZNF780A, NUP107, KDM5B, ZBTB10, HNRNPH1, AKAP13, KLRD1, LIN7C,
AL365202.1, COPB1, KCNE4, MCTP2, UTY, THRAP3, ZFP42, SOX4, TUBA1A, NANOG, NHSL1, NOX5, H3C6, KIR3DX1, NIBAN3, POGLUT1, ANKLE1, TMEM236, CREB1, SBNO1, THSD7B, H4C8, RP11-386I23.1, FAM117B, RUNX1T1,
AL023806.1, APOL4, ZNF711, H2BC9, TCF23, SUGT1, CLLU1, CCND2, UGT2A1, DNA2, BNIP3L, RASEF, STRN3, H4C4, TET2, GDI2, GLYATL1, C4BPB, MARCKS, IQCF3, MLLT3, VMA21, RP11-203I2.2, TMEM212, ANKRD20A19P,
MIER1, DCLRE1C, SLC30A2, ZDHHC15, APELA, PKD1L2, ASB3, PPP6R3, C6orf62, TMEM209, PDS5B, ZSCAN30, CHP2, CRACR2A, LRP12, UBE2W, H3C2, PDCD10, H3C7, KCNA7, RFX3, AGO1, CCNC, RBPJ, HAPSTR1,
FOXG1, SAR1A, SINHCAF, MED13, CHP1, SLX4IP, CASP3, MMS22L, IGFL4, ABCC9, H2BC10, ZNF254, AC008072.1, TCF4, CAPZA1, CALM2, DNAJB7, SUCLG2P4, FSIP2, LSM12, SYNE2, REV3L, TBL1XR1, TOGARAM2, H3C10,
TP53INP1, H2AC8, UBE2G1, LINS1, RP11-98J23.2, BAG4, EPHA1, KANSL1L, NPAP1, WDPCP, ARL5B, TMSB15A, IKZF3, ADGRE2, CLK1, POLK, POU5F2, RP11-157L3.11, ENAH, HDAC9, SHC4, ZNF519, KMT2C, TRA2A, EIF2S3,
DCP2, CHRNB4, IDH1, MDM4, OCLN, NFIB, DCUN1D1, CXADR, TIA1, ZNF462, DNAJC16, FYB2, H2BC15, PABPC1P11, ERVW-1, MSANTD3-TMEFF1, CCDC90B, ARF6, LILRB4, RPAP2, PSMA2, CEP162, RP11-113D6.10, LIX1, H3C1
